Relations of Homo sapiens ARMC12 in MSigDB transcription factor motif sets, through Pathway Commons

ARMC12 has its expression controlled by HNF1A; LEF1; RXRB; SREBF1.